3'-5'-RNA exonuclease activity
Drosophila melanogaster, Gene Ontology annotations

Catalysis of the sequential cleavage of mononucleotides from a free 3' terminus of an RNA molecule.

Identifier: GO:0000175
Synonyms: 3'-5' exoribonuclease activity; 3'-5'-exoribonuclease activity
Parent terms: is a 3'-5' exonuclease activity; is a RNA exonuclease activity, producing 5'-phosphomonoesters
Child terms with annotated genes: poly(A)-specific ribonuclease activity (5); poly(U)-specific exoribonuclease activity, producing 3' uridine cyclic phosphate ends (1)
Aspect: molecular function
Evidence codes: IBA biological aspect of ancestor; IDA direct assay; IEA electronic annotation; IMP mutant phenotype; ISS sequence or structural similarity; NAS non-traceable author statement

Genes annotated directly (13):
- Exd2 (Exonuclease 3'-5' domain-containing 2): enables, IDA PMID:29335528; IBA; IEA
- CG10214 (uncharacterized protein): enables, IEA; IBA
- WRNexo (WRN exonuclease): enables, IBA
- Dis3l2 (Dis3 like 3'-5' exoribonuclease 2): enables, IDA PMID:27729457; IDA PMID:27974621; IBA
- Dis3 (Dis3): enables, IBA; IEA
- Rexo5 (RNA exonuclease 5): enables, IDA PMID:29045842
- Rrp6 (Rrp6): enables, IEA; IBA
- CG16790 (uncharacterized protein): enables, IEA
- PolrMT (RNA polymerase mitochondrial): enables, IDA PMID:35449456
- Snp (Snipper): enables, IDA PMID:17135487; IEA; IBA
- PNPase (Polynucleotide phosphorylase): enables, IBA
- Nbr (Nibbler): enables, IMP PMID:22055292; IMP PMID:22055293; IMP (part of secondary piRNA processing; part of primary piRNA processing; part of miRNA processing) PMID:26718004; IMP (part of secondary piRNA processing; occurs in P granule) PMID:27851737; 1 more
- CG11980 (uncharacterized protein): enables, ISS

Complexes and other annotated entities (2):
- Cytoplasmic exosome: enables, NAS PMID:26389589
- Nuclear exosome: enables, NAS PMID:26389589

Further genes annotated to more specific terms (5):
Pop2, PAN2, cu, CG31759, twin
